# Sandhoff disease, adult form

Organism: Homo sapiens
Source: GenCC gene-disease validity submissions

Genes (1):
- HEXB (hexosaminidase subunit beta): supportive (autosomal recessive, Orphanet) PMID:20798201

Identifier: MONDO:0017723
